Organism: Macaca mulatta
Source: Gene Ontology annotations
Aspect: biological process
Evidence codes: IBA biological aspect of ancestor; IEA electronic annotation

Genes annotated directly (3):
- DBH (dopamine beta-hydroxylase): involved in, IBA; IEA
- INSM1 (INSM transcriptional repressor 1): involved in, IEA
- TH (tyrosine hydroxylase): involved in, IBA; IEA

GO term: norepinephrine biosynthetic process
The chemical reactions and pathways resulting in the formation of norepinephrine, a hormone secreted by the adrenal medulla, and a neurotransmitter in the sympathetic peripheral nervous system and in some tracts in the central nervous system. It is also the demethylated biosynthetic precursor of epinephrine.
Identifier: GO:0042421
Synonyms: levarterenol biosynthesis; levarterenol biosynthetic process; noradrenaline biosynthesis; noradrenaline biosynthetic process; norepinephrine anabolism; norepinephrine biosynthesis
Parent terms: is a norepinephrine metabolic process; is a catecholamine biosynthetic process
